Phenotype: decreased actomyosin contractile ring actin filament length
Species: Schizosaccharomyces pombe
Database: PomBase single-locus phenotype annotations
Description: A cytokinesis phenotype observed in the vegetative growth phase of the life cycle in which the length of actin filaments in the contractile ring is shorter than normal.
Identifier: FYPO:0007898
Parent terms: is a abnormal actomyosin contractile ring

Genes whose perturbation gives this phenotype (1):
- cdc12 (cytokinetic formin Cdc12): cdc12-4A (amino_acid_mutation, Not assayed or wild type, microscopy) PMID:34613787
